GO term: negative regulation of toll-like receptor signaling pathway
Species: Gallus gallus
Database: Gene Ontology annotations
Description: Any process that stops, prevents, or reduces the frequency, rate, or extent of toll-like receptor signaling pathway.
Identifier: GO:0034122
Synonyms: negative regulation of TLR signaling pathway; negative regulation of toll-like receptor signalling pathway
Parent terms: is a negative regulation of immune system process; is a negative regulation of signal transduction; is a regulation of toll-like receptor signaling pathway
Regulates: negatively regulates toll-like receptor signaling pathway
Child terms with annotated genes: negative regulation of MyD88-dependent toll-like receptor signaling pathway (2); negative regulation of MyD88-independent toll-like receptor signaling pathway (1)
Aspect: biological process
Evidence codes: IBA biological aspect of ancestor; IEA electronic annotation

Genes annotated directly (1):
- OTUD4 (OTU deubiquitinase 4): involved in, IBA; IEA

Genes annotated directly: involved in, IEA (5):
AXL LGR4 CACTIN YWHAE SMPDL3B

Further genes annotated to more specific terms (3):
SARM1 SMAD6 SMURF2
